Relations of Homo sapiens POPDC2 in MSigDB transcription factor motif sets, through Pathway Commons

POPDC2 has its expression controlled by IRF7; SRF; TEAD1; YY1.